Organism: Arabidopsis thaliana
Source: Gene Ontology annotations
Aspect: molecular function
Evidence codes: IEA electronic annotation

Genes annotated directly (1):
- NIR1: enables, IEA

GO term: ferredoxin-nitrite reductase activity
Catalysis of the reaction: 2 H2O + NH4+ + 6 oxidized [2Fe-2S]-[ferredoxin] = 8 H+ + nitrite + 6 reduced [2Fe-2S]-[ferredoxin].
Identifier: GO:0048307
Parent terms: is a oxidoreductase activity, acting on other nitrogenous compounds as donors, iron-sulfur protein as acceptor; is a nitrite reductase activity
